Organism: Homo sapiens
Source: Harmonizome dataset HMDB Metabolites of Enzymes
Set type: metabolite
Association: protein-metabolite associations by manual literature curation
Measurement: association by literature curation

Genes (9):
ABCB1, AKR1C1, CYP2C19, CYP2C8, CYP2C9, PTGS1, PTGS2, SLC22A6, SLC22A7

Gene set: Aspirin
Link: http://www.hmdb.ca/metabolites/HMDB01879
